# Stem cells, Gut

Organism: Mus musculus
Source: singleCellBase
Tissue: Gut

Markers, PMID 31235935 (3):
Lgr5, Sox9, Axin2

Markers, PMID 30872643 (1):
Lgr5

Subtypes: Gastric stem cells
Papers: R-spondin-3 induces secretory, antimicrobial Lgr5 + cells in the stomach | Single-cell transcriptome analysis identifies distinct cell types and niche signaling in a primary gastric organoid model
